Organism: Homo sapiens
Source: GenCC gene-disease validity submissions

Genes (1):
- CACNA1B (calcium voltage-gated channel subunit alpha1 B): limited (autosomal recessive, Ambry Genetics); moderate (autosomal recessive, Illumina) PMID:19963013 PMID:30982612; strong (autosomal recessive, Labcorp Genetics (formerly Invitae)) PMID:30982612; strong (autosomal recessive, G2P) PMID:30982612

Disease: neurodevelopmental disorder with seizures and nonepileptic hyperkinetic movements
Identifier: MONDO:0032784
